R1BL(WBbt:0004048)
Caenorhabditis elegans, WormEnrichr library Anatomic Associations WormBase 2018

Set type: genes associated with an anatomical structure

Genes (30):
- ida-1 (Receptor-type tyrosine-protein phosphatase-like ida-1)
- osm-5 (Intraflagellar transport protein 88 homolog)
- ins-2 (putative insulin-like peptide beta-type 2)
- klp-6 (Kinesin-like protein)
- nphp-1 (Nephrocystin-1-like protein)
- atp-2 (ATP synthase subunit beta, mitochondrial)
- bbs-1 (BBSome complex member BBS1)
- arl-6 (ADP-ribosylation factor-like protein 6)
- che-2 (WD_REPEATS_REGION domain-containing protein)
- eat-20 (Abnormal pharyngeal pumping eat-20)
- cwp-5 (Coexpressed With Polycystins)
- pkd-2 (Polycystin-2)
- mec-6 (Mechanosensory abnormality protein 6)
- osm-9 (Ion transport domain-containing protein)
- flp-17 (FMRF-Like Peptide)
- bbs-8 (Tetratricopeptide repeat protein 8)
- ldb-1 (LIM domain-binding protein 1;LIM interaction domain-containing protein)
- sop-3 (Mediator complex subunit 1;Mediator of RNA polymerase II transcription subunit 1.1)
- arl-13 (ADP-ribosylation factor-like protein 13B)
- lov-1 (Location of vulva defective 1)
- nphp-4 (uncharacterized protein)
- bbs-2 (BBSome complex member bbs-2)
- flp-5 (GAKFIRF-amide)
- stam-1 (Signal transducing adapter molecule 1)
- che-13 (Intraflagellar transport protein che-13)
- osm-12 (BBSome complex member bbs-7)
- mab-3 (Protein male abnormal 3)
- unc-130 (Forkhead box protein unc-130)
- mab-20 (Semaphorin-2A)
- bbs-5 (BBSome complex member bbs-5)
